Organism: Danio rerio
Source: ZFIN single-gene phenotypes, by affected structure or process
Aspect: biological process

Genes whose perturbation gives this phenotype (1):
- tbx4 (T-box transcription factor 4): (arrested) tbx4<gi1/+>; tbx4<mq6/+> ZDB-PUB-160220-10; (arrested) tbx4<gi1/gi1> ZDB-PUB-160220-10; (arrested) tbx4<mq6/mq6> ZDB-PUB-160220-10

Phenotype: hindlimb morphogenesis
The process in which the anatomical structures of the hindlimb are generated and organized.
Identifier: GO:0035137
Parent terms: is a limb morphogenesis
Child terms with annotated genes: embryonic hindlimb morphogenesis (1)
